Organism: Homo sapiens
Source: Enrichr library Virus-Host PPI P-HIPSTer 2020
Set type: human proteins that interact, or are predicted to interact, with a virus or viral protein
Resource: http://phipster.org/

Genes (255):
A8MQB9, A8MYG8, ABTB1, ABTB2, ABTB3, ACAP1, ACAP2, ACAP3, ACBD6, AGAP1, AGAP2, AGAP3, AGAP4, AGAP5, AGAP7P, AKT1, ANK1, ANK2, ANKAR, ANKDD1A, ANKDD1B, ANKEF1, ANKHD1, ANKK1, ANKLE1,
ANKMY1, ANKRD1, ANKRD10, ANKRD13C, ANKRD16, ANKRD17, ANKRD18B, ANKRD19P, ANKRD20A1, ANKRD20A2P, ANKRD20A3P, ANKRD20A4P, ANKRD20A5P, ANKRD20A8P, ANKRD22, ANKRD23, ANKRD26, ANKRD26P1, ANKRD27, ANKRD28, ANKRD29, ANKRD30A, ANKRD30B, ANKRD31, ANKRD33,
ANKRD33B, ANKRD34A, ANKRD34B, ANKRD34C, ANKRD35, ANKRD36, ANKRD36B, ANKRD36C, ANKRD37, ANKRD40, ANKRD42, ANKRD44, ANKRD49, ANKRD50, ANKRD53, ANKRD54, ANKRD55, ANKRD6, ANKRD60, ANKRD61, ANKRD63, ANKRD65, ANKRD66, ANKRD7, ANKRD9,
ANKS1A, ANKS1B, ANKS3, ANKS4B, ANKS6, ANKZF1, APP, ASB1, ASB10, ASB11, ASB12, ASB13, ASB14, ASB15, ASB16, ASB18, ASB2, ASB4, ASB5, ASB6, ASB7, ASB8, ASB9, ASPG, ASZ1,
BAG3, BARD1, BCL3, BCOR, BCORL1, BRCA1, CAMTA2, CASKIN1, CASKIN2, CASP10, CASP3, CASP7, CASP8, CASP9, CDK1, CDK11B, CDK2, CDK4, CDK6, CDKL1, CDKN2A, CDKN2C, CDKN2D, CLPB, CSNK1E,
CSNK2A1, CTTNBP2, DAPK1, DGKZ, EHMT1, EHMT2, ERBB2, ERBB3, ERBB4, ESPNL, ETS1, FANK1, FEM1A, FEM1B, FEM1C, GABPB1, GABPB2, GIT2, GLS2, GPANK1, GRB2, GRK2, GRK5, GSK3B, HIPK4,
HSPA4, ILK, INVS, KANK4, KIDINS220, LRRK2, MAP3K1, MAPK1, MAPK3, MELK, MIB1, MIB2, MTPN, MYO16, NFKB1, NFKB2, NFKBIA, NFKBIB, NFKBID, NFKBIE, NOTCH1, NOTCH2, NOTCH3, NOTCH4, NUDT12,
PAK1, PDPK2P, PEX10, PHKG2, PLA2G6, PLK1, POTEA, POTEB, POTEB2, POTED, POTEE, POTEG, POTEH, POTEJ, POTEM, PPP1CA, PPP1CB, PPP1CC, PPP1R12A, PPP1R12B, PPP1R12C, PPP1R16A, PPP1R16B, PPP1R27, PPP2CA,
PRICKLE1, PRICKLE2, PRKAA1, PRKACA, PRKACB, PRKACG, PRKCA, PRKCD, PRKCI, PRKY, Q5SRD3, Q5T2P9, RAI14, RELA, RIPK4, RNASEL, SHANK3, SKP1, SLF1, SOWAHC, SOWAHD, SRC, STAT1, STAT3, STK24,
STK25, TANC1, TANC2, TEX14, TNIK, TNKS, TNKS2, TNNI3K, TP53, TRANK1, TRIB3, TRIM28, TRPA1, TRPC1, TRPC4, TRPC5, TUBA1A, TUBA1B, TUBA1C, TUBA4A, TUBB2A, TUBB2B, TUBB4A, TUBB4B, TUBB6,
TUBB8, UACA, USH1G, VARS1, ZDHHC13

Gene set: Vaccinia virus Ankara CP77 host range protein f2
